Aicda
Mus musculus, miEAA, miRTarBase mature

microRNAs (5):
mmu-miR-149-5p, mmu-miR-155-5p, mmu-miR-181b-5p, mmu-miR-19b-3p, mmu-miR-30b-5p
